GO term: inositol hexakisphosphate binding
Species: Sus scrofa
Database: Gene Ontology annotations
Description: Binding to inositol hexakisphosphate.
Identifier: GO:0000822
Synonyms: InsP6 binding; IP6 binding
Parent terms: is a anion binding; is a alcohol binding
Aspect: molecular function
Evidence codes: IBA biological aspect of ancestor; IEA electronic annotation

Genes annotated directly (4):
- GLE1 (GLE1 RNA export mediator): enables, IBA
- XPR1 (xenotropic and polytropic retrovirus receptor 1): enables, IEA
- MTOR (mechanistic target of rapamycin kinase): enables, IEA
- ARRB1 (arrestin beta 1): enables, IEA
